# transcription corepressor binding (GO:0001222)

Organism: Homo sapiens
Source: miEAA, GO Annotations indirect mature

microRNAs (1095):
hsa-miR-1296-5p, hsa-miR-3145-3p, hsa-miR-6788-5p, hsa-miR-214-3p, hsa-miR-424-3p, hsa-miR-374a-3p, hsa-miR-124-3p, hsa-miR-1275, hsa-miR-6769b-3p, hsa-miR-621, hsa-miR-5571-5p, hsa-miR-320c, hsa-miR-548aq-3p, hsa-miR-7107-3p, hsa-miR-638, hsa-miR-200a-3p, hsa-miR-548aj-5p, hsa-miR-6752-5p, hsa-miR-3923, hsa-miR-4713-3p, hsa-miR-4420, hsa-miR-383-3p, hsa-miR-1301-3p, hsa-miR-19b-2-5p, hsa-miR-5680,
hsa-miR-7108-5p, hsa-miR-99a-3p, hsa-miR-7155-5p, hsa-miR-515-3p, hsa-miR-8082, hsa-miR-670-3p, hsa-miR-4656, hsa-miR-3908, hsa-miR-6852-3p, hsa-miR-181a-5p, hsa-miR-548ac, hsa-miR-6840-3p, hsa-miR-3606-3p, hsa-miR-590-5p, hsa-miR-7-5p, hsa-miR-412-3p, hsa-miR-6887-3p, hsa-miR-320e, hsa-miR-4428, hsa-miR-6873-5p, hsa-miR-4771, hsa-miR-942-5p, hsa-miR-4500, hsa-miR-7161-5p, hsa-miR-335-5p,
hsa-miR-939-5p, hsa-miR-1290, hsa-miR-6715b-5p, hsa-miR-4424, hsa-miR-4311, hsa-miR-4724-5p, hsa-miR-5684, hsa-miR-6863, hsa-miR-605-5p, hsa-miR-6734-3p, hsa-miR-8485, hsa-miR-4732-5p, hsa-miR-1228-3p, hsa-miR-4709-5p, hsa-miR-4701-5p, hsa-miR-4264, hsa-miR-125a-5p, hsa-miR-3664-3p, hsa-miR-1277-5p, hsa-miR-6719-3p, hsa-miR-6886-5p, hsa-miR-6754-3p, hsa-miR-4779, hsa-miR-6871-3p, hsa-miR-889-5p,
hsa-miR-8076, hsa-miR-425-5p, hsa-miR-4726-3p, hsa-miR-7705, hsa-miR-889-3p, hsa-miR-548f-5p, hsa-miR-19b-1-5p, hsa-miR-3184-3p, hsa-let-7g-5p, hsa-miR-4668-5p, hsa-miR-23b-5p, hsa-miR-4787-5p, hsa-miR-564, hsa-miR-30e-5p, hsa-miR-644a, hsa-miR-5681a, hsa-miR-299-3p, hsa-miR-4697-5p, hsa-let-7f-1-3p, hsa-miR-125b-5p, hsa-miR-2276-5p, hsa-miR-548az-5p, hsa-miR-622, hsa-miR-205-5p, hsa-miR-548d-3p,
hsa-miR-647, hsa-miR-6893-5p, hsa-miR-6780a-5p, hsa-miR-4291, hsa-miR-4768-3p, hsa-miR-26b-5p, hsa-miR-6776-5p, hsa-miR-6771-5p, hsa-miR-6762-5p, hsa-miR-520h, hsa-miR-126-5p, hsa-miR-6778-3p, hsa-miR-935, hsa-miR-6770-5p, hsa-miR-3196, hsa-miR-6877-3p, hsa-miR-4723-3p, hsa-miR-92a-2-5p, hsa-miR-33b-5p, hsa-miR-5189-3p, hsa-miR-1295b-5p, hsa-miR-4763-3p, hsa-miR-4700-5p, hsa-miR-424-5p, hsa-miR-6758-3p,
hsa-miR-3667-3p, hsa-miR-144-3p, hsa-miR-5688, hsa-miR-30c-5p, hsa-miR-140-3p, hsa-miR-3689a-5p, hsa-miR-5589-3p, hsa-miR-744-5p, hsa-miR-548ah-3p, hsa-miR-20b-3p, hsa-miR-510-5p, hsa-miR-155-5p, hsa-miR-3909, hsa-miR-3677-5p, hsa-miR-4524a-3p, hsa-miR-6892-3p, hsa-miR-3122, hsa-miR-1202, hsa-miR-149-3p, hsa-miR-4649-3p, hsa-miR-3668, hsa-miR-6833-3p, hsa-miR-4653-3p, hsa-miR-940, hsa-miR-302a-5p,
hsa-miR-653-5p, hsa-miR-4659a-3p, hsa-miR-4472, hsa-miR-8071, hsa-miR-20a-5p, hsa-let-7a-5p, hsa-miR-6763-5p, hsa-miR-4305, hsa-miR-5196-3p, hsa-miR-1231, hsa-miR-7110-3p, hsa-miR-574-5p, hsa-miR-6783-3p, hsa-miR-3942-5p, hsa-miR-4423-5p, hsa-miR-381-3p, hsa-miR-1273h-5p, hsa-miR-3670, hsa-miR-4435, hsa-miR-3121-5p, hsa-miR-587, hsa-miR-1324, hsa-miR-3689f, hsa-miR-6868-3p, hsa-miR-3127-3p,
hsa-miR-221-3p, hsa-miR-4540, hsa-miR-4473, hsa-miR-34c-5p, hsa-miR-133a-3p, hsa-miR-216a-5p, hsa-miR-3195, hsa-miR-3681-3p, hsa-miR-608, hsa-miR-4300, hsa-miR-328-5p, hsa-miR-6506-5p, hsa-miR-4481, hsa-miR-7977, hsa-miR-939-3p, hsa-miR-4524b-3p, hsa-miR-34a-5p, hsa-miR-3622a-3p, hsa-miR-6878-5p, hsa-miR-340-5p, hsa-miR-2355-5p, hsa-miR-128-2-5p, hsa-miR-4271, hsa-miR-6760-5p, hsa-miR-8056,
hsa-miR-372-3p, hsa-miR-6811-5p, hsa-miR-138-5p, hsa-miR-101-3p, hsa-miR-520b-3p, hsa-miR-208b-5p, hsa-miR-500b-3p, hsa-miR-1260b, hsa-miR-5004-3p, hsa-miR-4698, hsa-miR-449b-5p, hsa-miR-141-5p, hsa-miR-3170, hsa-miR-410-3p, hsa-miR-1255b-5p, hsa-miR-5582-5p, hsa-miR-18b-5p, hsa-miR-6505-3p, hsa-miR-6799-5p, hsa-miR-302c-5p, hsa-miR-6776-3p, hsa-miR-653-3p, hsa-miR-503-5p, hsa-miR-3144-3p, hsa-miR-1277-3p,
hsa-miR-544a, hsa-miR-21-5p, hsa-miR-192-5p, hsa-miR-3184-5p, hsa-miR-142-3p, hsa-miR-4715-5p, hsa-miR-6849-3p, hsa-miR-5010-3p, hsa-miR-6837-3p, hsa-miR-4425, hsa-miR-3177-3p, hsa-miR-4677-3p, hsa-miR-6744-5p, hsa-miR-101-5p, hsa-miR-6819-3p, hsa-miR-5683, hsa-miR-4740-3p, hsa-miR-3691-5p, hsa-miR-4514, hsa-miR-302d-5p, hsa-miR-1253, hsa-miR-548m, hsa-miR-6793-3p, hsa-miR-301a-3p, hsa-miR-548x-5p,
hsa-miR-218-5p, hsa-miR-423-3p, hsa-miR-23b-3p, hsa-miR-3689d, hsa-miR-5196-5p, hsa-miR-619-5p, hsa-miR-6869-5p, hsa-miR-4645-5p, hsa-miR-4690-3p, hsa-miR-4725-3p, hsa-miR-1224-3p, hsa-miR-4671-3p, hsa-miR-4662b, hsa-miR-515-5p, hsa-miR-140-5p, hsa-miR-124-5p, hsa-miR-4251, hsa-miR-128-3p, hsa-miR-1915-3p, hsa-miR-4725-5p, hsa-miR-5572, hsa-miR-4646-3p, hsa-miR-338-3p, hsa-miR-5011-3p, hsa-miR-548l,
hsa-miR-212-3p, hsa-miR-5006-5p, hsa-miR-4756-5p, hsa-miR-4303, hsa-miR-4647, hsa-miR-6081, hsa-miR-485-5p, hsa-miR-148b-3p, hsa-miR-17-5p, hsa-miR-4279, hsa-miR-6879-3p, hsa-miR-33a-3p, hsa-miR-4422, hsa-miR-4315, hsa-miR-6077, hsa-miR-6500-3p, hsa-miR-4286, hsa-miR-4288, hsa-miR-4534, hsa-miR-4694-5p, hsa-miR-6860, hsa-miR-4529-5p, hsa-miR-8062, hsa-miR-1199-5p, hsa-miR-200c-3p,
hsa-miR-3943, hsa-miR-6875-3p, hsa-miR-506-3p, hsa-miR-4765, hsa-miR-3180-3p, hsa-miR-642a-3p, hsa-miR-642a-5p, hsa-miR-659-3p, hsa-miR-664a-3p, hsa-miR-3646, hsa-miR-4262, hsa-miR-10a-5p, hsa-miR-6838-5p, hsa-miR-6854-5p, hsa-miR-3916, hsa-miR-4685-3p, hsa-miR-6756-3p, hsa-miR-6777-5p, hsa-miR-548aw, hsa-miR-154-5p, hsa-miR-4260, hsa-miR-656-3p, hsa-miR-6742-5p, hsa-miR-1246, hsa-miR-6889-5p,
hsa-miR-7856-5p, hsa-miR-557, hsa-miR-4739, hsa-miR-3692-3p, hsa-miR-450a-1-3p, hsa-miR-24-3p, hsa-miR-1207-5p, hsa-miR-198, hsa-miR-6715a-3p, hsa-miR-92b-3p, hsa-miR-873-5p, hsa-miR-4443, hsa-miR-4695-5p, hsa-miR-548e-5p, hsa-miR-4735-5p, hsa-miR-3148, hsa-miR-4447, hsa-miR-4710, hsa-miR-1252-5p, hsa-miR-1321, hsa-miR-6726-5p, hsa-miR-4323, hsa-miR-3155b, hsa-miR-4510, hsa-miR-130b-3p,
hsa-miR-6083, hsa-miR-7112-3p, hsa-miR-532-3p, hsa-miR-6073, hsa-miR-4284, hsa-miR-6124, hsa-miR-3615, hsa-miR-4744, hsa-miR-362-3p, hsa-miR-3120-3p, hsa-miR-4491, hsa-miR-5003-5p, hsa-miR-4640-5p, hsa-miR-520g-3p, hsa-miR-3165, hsa-miR-524-5p, hsa-miR-1470, hsa-miR-6880-5p, hsa-miR-4436b-5p, hsa-miR-875-5p, hsa-miR-3936, hsa-miR-485-3p, hsa-miR-1227-5p, hsa-miR-6503-5p, hsa-miR-4768-5p,
hsa-miR-6865-3p, hsa-miR-4731-5p, hsa-miR-6816-5p, hsa-miR-3689b-5p, hsa-miR-196a-5p, hsa-miR-6780a-3p, hsa-miR-3157-3p, hsa-miR-4269, hsa-miR-4786-3p, hsa-miR-520c-3p, hsa-miR-452-5p, hsa-miR-7158-3p, hsa-miR-6756-5p, hsa-miR-372-5p, hsa-miR-552-5p, hsa-miR-208a-5p, hsa-miR-3180, hsa-miR-3160-5p, hsa-miR-3622b-3p, hsa-miR-4324, hsa-miR-8087, hsa-miR-876-5p, hsa-miR-342-5p, hsa-miR-4488, hsa-miR-6732-5p,
hsa-miR-208a-3p, hsa-miR-106b-5p, hsa-miR-6133, hsa-miR-450a-2-3p, hsa-miR-150-5p, hsa-miR-627-3p, hsa-miR-204-5p, hsa-miR-4257, hsa-miR-3976, hsa-miR-2277-5p, hsa-miR-373-3p, hsa-miR-3183, hsa-miR-8086, hsa-miR-4789-5p, hsa-miR-126-3p, hsa-miR-6780b-5p, hsa-miR-3162-3p, hsa-miR-6845-5p, hsa-miR-6812-3p, hsa-miR-526b-3p, hsa-miR-92a-3p, hsa-miR-7849-3p, hsa-miR-19a-5p, hsa-miR-139-5p, hsa-miR-6736-5p,
hsa-miR-6814-5p, hsa-miR-30b-5p, hsa-miR-6750-3p, hsa-miR-7848-3p, hsa-miR-9-5p, hsa-miR-2278, hsa-miR-765, hsa-miR-429, hsa-miR-3179, hsa-miR-519e-5p, hsa-miR-30d-5p, hsa-miR-302a-3p, hsa-miR-4474-3p, hsa-miR-133a-5p, hsa-miR-452-3p, hsa-miR-7111-5p, hsa-miR-3133, hsa-miR-6749-3p, hsa-miR-20b-5p, hsa-miR-520e-3p, hsa-miR-6870-3p, hsa-miR-1825, hsa-miR-4287, hsa-miR-34b-5p, hsa-miR-216b-5p,
hsa-miR-190a-3p, hsa-miR-6806-5p, hsa-miR-708-5p, hsa-miR-107, hsa-miR-98-5p, hsa-miR-6733-5p, hsa-miR-6796-3p, hsa-miR-4666a-3p, hsa-miR-4679, hsa-miR-15a-5p, hsa-miR-4752, hsa-miR-1197, hsa-let-7f-5p, hsa-miR-6805-5p, hsa-let-7f-2-3p, hsa-miR-6782-3p, hsa-miR-23a-3p, hsa-miR-6846-5p, hsa-miR-4722-3p, hsa-miR-7110-5p, hsa-miR-3175, hsa-miR-4795-3p, hsa-miR-6882-3p, hsa-miR-3126-5p, hsa-miR-181c-5p,
hsa-miR-3611, hsa-miR-548ao-5p, hsa-miR-26a-5p, hsa-miR-29b-2-5p, hsa-miR-4295, hsa-miR-95-5p, hsa-miR-6778-5p, hsa-miR-302c-3p, hsa-miR-29a-3p, hsa-miR-5681b, hsa-let-7i-5p, hsa-miR-7111-3p, hsa-miR-5692a, hsa-miR-558, hsa-miR-5698, hsa-miR-654-5p, hsa-miR-1287-3p, hsa-miR-767-5p, hsa-miR-548aj-3p, hsa-miR-106a-5p, hsa-miR-6165, hsa-miR-5002-5p, hsa-miR-5685, hsa-miR-543, hsa-miR-6764-5p,
hsa-miR-4781-3p, hsa-miR-561-3p, hsa-miR-146a-3p, hsa-miR-616-5p, hsa-miR-2113, hsa-miR-548h-3p, hsa-miR-6857-5p, hsa-miR-607, hsa-miR-145-5p, hsa-miR-3925-3p, hsa-miR-320b, hsa-miR-548t-5p, hsa-miR-2276-3p, hsa-miR-513b-3p, hsa-miR-541-3p, hsa-miR-511-5p, hsa-miR-3150b-3p, hsa-miR-6851-5p, hsa-miR-7109-3p, hsa-miR-6728-3p, hsa-miR-6505-5p, hsa-miR-4539, hsa-miR-6855-5p, hsa-let-7a-3p, hsa-miR-519c-3p,
hsa-miR-7152-5p, hsa-miR-3689e, hsa-miR-183-3p, hsa-miR-199a-5p, hsa-miR-548z, hsa-miR-1251-5p, hsa-miR-19b-3p, hsa-miR-8089, hsa-miR-646, hsa-miR-873-3p, hsa-miR-7157-5p, hsa-miR-30a-5p, hsa-let-7b-3p, hsa-miR-7158-5p, hsa-miR-425-3p, hsa-miR-885-5p, hsa-miR-4711-5p, hsa-miR-3117-5p, hsa-miR-6747-3p, hsa-miR-1200, hsa-miR-4786-5p, hsa-miR-6876-5p, hsa-miR-6887-5p, hsa-miR-450b-5p, hsa-miR-4657,
hsa-miR-466, hsa-miR-6739-5p, hsa-miR-6779-5p, hsa-miR-6795-3p, hsa-miR-195-5p, hsa-miR-30c-1-3p, hsa-miR-570-5p, hsa-miR-6729-5p, hsa-miR-302b-5p, hsa-miR-375-3p, hsa-miR-4418, hsa-miR-1185-2-3p, hsa-miR-4722-5p, hsa-miR-6785-5p, hsa-miR-1539, hsa-miR-758-3p, hsa-miR-501-5p, hsa-miR-3161, hsa-miR-4668-3p, hsa-miR-512-5p, hsa-miR-1266-3p, hsa-miR-7151-5p, hsa-miR-612, hsa-miR-6873-3p, hsa-miR-376c-5p,
hsa-miR-4726-5p, hsa-miR-4762-5p, hsa-miR-339-5p, hsa-miR-454-3p, hsa-miR-3911, hsa-miR-365b-3p, hsa-miR-371a-5p, hsa-miR-3680-3p, hsa-miR-6809-3p, hsa-miR-3185, hsa-miR-217-5p, hsa-miR-4692, hsa-miR-192-3p, hsa-miR-154-3p, hsa-miR-301b-3p, hsa-miR-548x-3p, hsa-miR-194-3p, hsa-miR-555, hsa-miR-127-5p, hsa-miR-571, hsa-miR-8070, hsa-miR-130b-5p, hsa-miR-6751-5p, hsa-miR-8065, hsa-miR-3619-5p,
hsa-miR-10b-3p, hsa-miR-4525, hsa-miR-5692c, hsa-miR-125a-3p, hsa-miR-539-5p, hsa-miR-3125, hsa-miR-34a-3p, hsa-miR-4484, hsa-miR-1260a, hsa-miR-1343-5p, hsa-miR-590-3p, hsa-miR-4756-3p, hsa-miR-6130, hsa-miR-3150a-3p, hsa-miR-1226-3p, hsa-miR-1233-5p, hsa-miR-625-5p, hsa-miR-371b-5p, hsa-miR-619-3p, hsa-miR-4282, hsa-miR-8080, hsa-miR-484, hsa-miR-1184, hsa-miR-4659b-3p, hsa-miR-100-5p,
hsa-miR-6089, hsa-miR-509-3-5p, hsa-miR-6803-5p, hsa-miR-5193, hsa-miR-548au-3p, hsa-miR-3944-5p, hsa-miR-877-3p, hsa-miR-497-5p, hsa-miR-4536-5p, hsa-miR-1296-3p, hsa-miR-6748-3p, hsa-miR-4255, hsa-miR-519e-3p, hsa-miR-6758-5p, hsa-miR-5699-5p, hsa-miR-6847-5p, hsa-miR-450b-3p, hsa-miR-2467-3p, hsa-miR-5696, hsa-miR-675-5p, hsa-miR-1179, hsa-miR-7160-5p, hsa-miR-1247-3p, hsa-miR-378a-3p, hsa-miR-32-5p,
hsa-miR-3941, hsa-miR-361-5p, hsa-miR-513c-3p, hsa-miR-1236-3p, hsa-miR-181b-5p, hsa-miR-6894-5p, hsa-miR-30b-3p, hsa-miR-3662, hsa-miR-409-3p, hsa-miR-514b-5p, hsa-miR-654-3p, hsa-miR-3074-3p, hsa-miR-7-2-3p, hsa-miR-367-3p, hsa-miR-6740-3p, hsa-miR-297, hsa-miR-449a, hsa-miR-5087, hsa-miR-185-3p, hsa-miR-1976, hsa-miR-6783-5p, hsa-miR-330-3p, hsa-miR-6078, hsa-miR-6883-5p, hsa-miR-3124-3p,
hsa-miR-6515-3p, hsa-miR-4329, hsa-miR-374a-5p, hsa-miR-4477a, hsa-miR-4526, hsa-miR-4709-3p, hsa-miR-1910-3p, hsa-miR-6731-5p, hsa-miR-665, hsa-miR-7154-3p, hsa-miR-3614-5p, hsa-miR-138-2-3p, hsa-miR-132-3p, hsa-miR-3616-3p, hsa-miR-27b-5p, hsa-miR-584-3p, hsa-miR-892a, hsa-miR-4649-5p, hsa-miR-5197-5p, hsa-miR-203a-3p, hsa-miR-1827, hsa-miR-376b-5p, hsa-miR-1343-3p, hsa-miR-193b-3p, hsa-miR-1468-3p,
hsa-miR-6127, hsa-miR-4426, hsa-miR-6823-5p, hsa-miR-4453, hsa-miR-520a-3p, hsa-miR-532-5p, hsa-miR-604, hsa-miR-6134, hsa-miR-6819-5p, hsa-miR-3160-3p, hsa-miR-4665-5p, hsa-miR-632, hsa-miR-6727-3p, hsa-miR-342-3p, hsa-miR-5009-3p, hsa-miR-610, hsa-miR-146a-5p, hsa-miR-149-5p, hsa-miR-4775, hsa-miR-6794-5p, hsa-miR-548ai, hsa-miR-4664-5p, hsa-miR-599, hsa-miR-2355-3p, hsa-miR-136-3p,
hsa-miR-93-3p, hsa-miR-548s, hsa-miR-6870-5p, hsa-miR-6800-3p, hsa-miR-1285-3p, hsa-miR-141-3p, hsa-miR-4750-3p, hsa-miR-6516-5p, hsa-miR-3153, hsa-miR-3688-5p, hsa-miR-186-5p, hsa-miR-4479, hsa-miR-6842-5p, hsa-miR-4742-3p, hsa-miR-670-5p, hsa-miR-6794-3p, hsa-miR-8064, hsa-miR-6807-5p, hsa-miR-196a-3p, hsa-miR-3163, hsa-miR-1237-5p, hsa-miR-769-5p, hsa-miR-513a-3p, hsa-miR-4666b, hsa-miR-181b-3p,
hsa-miR-139-3p, hsa-miR-16-5p, hsa-miR-8081, hsa-miR-5586-3p, hsa-miR-7113-3p, hsa-miR-4446-5p, hsa-miR-548ag, hsa-miR-4289, hsa-miR-4772-3p, hsa-let-7b-5p, hsa-miR-4328, hsa-miR-4784, hsa-miR-98-3p, hsa-miR-5003-3p, hsa-miR-4641, hsa-miR-5582-3p, hsa-miR-148a-3p, hsa-miR-296-3p, hsa-miR-200a-5p, hsa-miR-4651, hsa-miR-539-3p, hsa-miR-4711-3p, hsa-miR-302d-3p, hsa-miR-4796-5p, hsa-miR-128-1-5p,
hsa-miR-629-5p, hsa-miR-6129, hsa-miR-4667-3p, hsa-miR-5682, hsa-miR-1225-3p, hsa-miR-222-3p, hsa-miR-324-5p, hsa-miR-4753-3p, hsa-miR-4458, hsa-miR-3689a-3p, hsa-miR-29b-3p, hsa-miR-4444, hsa-miR-7847-3p, hsa-miR-216a-3p, hsa-miR-361-3p, hsa-miR-10b-5p, hsa-miR-6832-5p, hsa-miR-6757-3p, hsa-miR-3147, hsa-miR-507, hsa-miR-766-5p, hsa-miR-18a-3p, hsa-miR-6830-3p, hsa-miR-7852-3p, hsa-miR-6867-3p,
hsa-miR-1262, hsa-miR-6852-5p, hsa-miR-4723-5p, hsa-miR-6884-5p, hsa-miR-588, hsa-miR-4509, hsa-miR-548ae-3p, hsa-miR-4790-5p, hsa-miR-3137, hsa-miR-8085, hsa-miR-6501-3p, hsa-miR-93-5p, hsa-miR-6720-5p, hsa-miR-7-1-3p, hsa-miR-519a-3p, hsa-miR-302b-3p, hsa-miR-6755-5p, hsa-miR-6515-5p, hsa-miR-874-3p, hsa-miR-4423-3p, hsa-miR-548bb-3p, hsa-miR-17-3p, hsa-miR-27b-3p, hsa-miR-34c-3p, hsa-miR-147a,
hsa-miR-4433a-3p, hsa-miR-1264, hsa-miR-4735-3p, hsa-miR-548u, hsa-miR-6737-5p, hsa-miR-203b-3p, hsa-miR-675-3p, hsa-miR-617, hsa-miR-769-3p, hsa-miR-373-5p, hsa-miR-4681, hsa-miR-615-5p, hsa-miR-4469, hsa-miR-548av-3p, hsa-miR-5692b, hsa-miR-6835-5p, hsa-miR-766-3p, hsa-miR-3660, hsa-miR-22-3p, hsa-miR-6751-3p, hsa-miR-223-3p, hsa-miR-4487, hsa-miR-27a-3p, hsa-miR-335-3p, hsa-miR-4530,
hsa-miR-504-5p, hsa-miR-185-5p, hsa-miR-4796-3p, hsa-miR-615-3p, hsa-miR-661, hsa-miR-6765-3p, hsa-miR-3171, hsa-miR-676-3p, hsa-miR-4533, hsa-miR-4699-3p, hsa-miR-671-3p, hsa-miR-544b, hsa-miR-500a-5p, hsa-miR-6730-3p, hsa-miR-1185-1-3p, hsa-miR-624-3p, hsa-miR-3135b, hsa-miR-642b-3p, hsa-miR-9500, hsa-miR-449c-3p, hsa-miR-1205, hsa-miR-4313, hsa-miR-331-3p, hsa-miR-196b-5p, hsa-miR-6827-5p,
hsa-miR-4745-5p, hsa-miR-374b-5p, hsa-miR-4766-5p, hsa-miR-2054, hsa-miR-3074-5p, hsa-miR-4290, hsa-miR-26b-3p, hsa-miR-1287-5p, hsa-miR-103a-3p, hsa-miR-498-5p, hsa-miR-181b-2-3p, hsa-miR-4268, hsa-miR-3187-3p, hsa-miR-377-3p, hsa-miR-302e, hsa-miR-7106-5p, hsa-miR-519d-3p, hsa-miR-6511a-5p, hsa-miR-146b-3p, hsa-miR-340-3p, hsa-miR-3154, hsa-miR-548as-3p, hsa-miR-1972, hsa-miR-499a-5p, hsa-miR-657,
hsa-miR-4478, hsa-miR-2110, hsa-miR-6762-3p, hsa-miR-506-5p, hsa-miR-4476, hsa-miR-541-5p, hsa-miR-329-3p, hsa-let-7d-5p, hsa-miR-7855-5p, hsa-miR-153-5p, hsa-miR-3666, hsa-miR-136-5p, hsa-miR-4468, hsa-miR-152-5p, hsa-miR-4325, hsa-miR-761, hsa-miR-15b-5p, hsa-miR-483-3p, hsa-miR-5584-3p, hsa-miR-495-3p, hsa-miR-4433a-5p, hsa-miR-509-5p, hsa-miR-4716-3p, hsa-miR-6815-3p, hsa-miR-19a-3p,
hsa-miR-4667-5p, hsa-miR-33b-3p, hsa-miR-6747-5p, hsa-miR-6856-5p, hsa-miR-6513-5p, hsa-miR-7156-3p, hsa-miR-4789-3p, hsa-miR-4310, hsa-miR-513c-5p, hsa-miR-4283, hsa-miR-1183, hsa-miR-6766-5p, hsa-miR-5010-5p, hsa-miR-6090, hsa-miR-370-3p, hsa-miR-455-3p, hsa-miR-4281, hsa-miR-28-3p, hsa-miR-3622a-5p, hsa-miR-548g-5p, hsa-miR-4433b-5p, hsa-miR-346, hsa-miR-487a-3p, hsa-miR-23a-5p, hsa-miR-520d-3p,
hsa-miR-3167, hsa-miR-487b-3p, hsa-miR-4797-3p, hsa-miR-552-3p, hsa-miR-363-3p, hsa-miR-3158-5p, hsa-miR-4703-5p, hsa-miR-4643, hsa-miR-4433b-3p, hsa-miR-1-3p, hsa-miR-3609, hsa-miR-512-3p, hsa-miR-614, hsa-miR-4716-5p, hsa-miR-1250-3p, hsa-miR-1294, hsa-miR-548ba, hsa-miR-1307-3p, hsa-miR-4802-5p, hsa-miR-130a-3p, hsa-miR-4501, hsa-miR-6884-3p, hsa-miR-4527, hsa-miR-6817-3p, hsa-miR-206,
hsa-let-7e-5p, hsa-miR-579-3p, hsa-miR-6810-5p, hsa-miR-103a-2-5p, hsa-miR-3678-3p, hsa-miR-1288-5p, hsa-miR-4693-5p, hsa-miR-5702, hsa-miR-6848-5p, hsa-miR-6795-5p, hsa-miR-6825-5p, hsa-miR-92a-1-5p, hsa-miR-4749-5p, hsa-miR-7703, hsa-miR-365a-3p, hsa-miR-4538, hsa-miR-520d-5p, hsa-miR-603, hsa-miR-7844-5p, hsa-miR-3663-3p, hsa-miR-7843-3p, hsa-miR-6807-3p, hsa-miR-3613-5p, hsa-miR-3202, hsa-miR-548ax,
hsa-miR-31-5p, hsa-miR-186-3p, hsa-miR-4742-5p, hsa-miR-5004-5p, hsa-miR-137-3p, hsa-miR-887-5p, hsa-miR-548g-3p, hsa-miR-519b-3p, hsa-miR-4678, hsa-miR-3973, hsa-miR-181d-5p, hsa-miR-202-3p, hsa-miR-1306-5p, hsa-miR-187-3p, hsa-miR-6812-5p, hsa-miR-664b-3p, hsa-miR-3149, hsa-miR-99b-3p, hsa-miR-6512-3p, hsa-miR-300, hsa-miR-129-5p, hsa-miR-548am-3p, hsa-miR-570-3p, hsa-miR-4701-3p, hsa-miR-183-5p,
hsa-miR-200b-3p, hsa-miR-6742-3p, hsa-let-7c-5p, hsa-miR-5690, hsa-miR-5693, hsa-miR-671-5p, hsa-miR-423-5p, hsa-miR-1252-3p, hsa-miR-6514-5p, hsa-miR-4747-5p, hsa-miR-548ah-5p, hsa-miR-320a-3p, hsa-miR-450a-5p, hsa-miR-4793-5p, hsa-miR-3972, hsa-miR-29c-3p, hsa-miR-3689b-3p, hsa-miR-5089-5p, hsa-miR-30c-2-3p, hsa-miR-3977, hsa-miR-3929, hsa-miR-3155a, hsa-miR-3919, hsa-miR-15a-3p, hsa-miR-127-3p,
hsa-miR-4673, hsa-miR-1255a, hsa-miR-548j-3p, hsa-miR-6885-5p, hsa-miR-4490, hsa-miR-18a-5p, hsa-miR-637, hsa-miR-6804-5p, hsa-miR-1912-3p, hsa-miR-3679-3p, hsa-miR-6861-5p, hsa-miR-6811-3p, hsa-miR-4776-3p, hsa-miR-32-3p, hsa-miR-891a-3p, hsa-miR-4751, hsa-miR-1910-5p, hsa-miR-5591-5p, hsa-miR-3689c, hsa-miR-645, hsa-miR-150-3p, hsa-miR-4635, hsa-miR-3924, hsa-miR-6511b-5p, hsa-miR-920,
hsa-miR-3913-5p, hsa-miR-6793-5p, hsa-miR-3187-5p, hsa-miR-25-3p, hsa-miR-4706, hsa-miR-6859-5p, hsa-miR-5011-5p, hsa-miR-6868-5p, hsa-miR-5580-3p, hsa-miR-5189-5p, hsa-miR-10a-3p, hsa-miR-5088-3p, hsa-miR-4728-5p, hsa-miR-5094, hsa-miR-6753-3p, hsa-miR-656-5p, hsa-miR-18b-3p, hsa-miR-122b-5p, hsa-miR-1224-5p, hsa-miR-6808-5p
